Organism: Xenopus tropicalis
Source: Gene Ontology annotations
Aspect: biological process
Evidence codes: IBA biological aspect of ancestor

Genes annotated directly (3):
- cetp (cholesteryl ester transfer protein): involved in, IBA
- gk (glycerol kinase): involved in, IBA
- gk5 (glycerol kinase 5): involved in, IBA

Further genes annotated to more specific terms (32):
LOC394967, apob, pnliprp3, pnpla1, LOC100486161, lipc, gpam, LOC100487482, mogat1, mogat3, LOC100488279, lipe, pnliprp2, gpat2, lpin2, dgat2, dgat2l6, awat1, pnpla3, LOC100489174, lpin1, LOC100486017, pnpla4, lipg, pnpla2,
mogat2, pnlip, pnliprp1, lpl, mogat2.2, lpin3, dgat1

GO term: triglyceride metabolic process
The chemical reactions and pathways involving triglyceride, any triester of glycerol. The three fatty acid residues may all be the same or differ in any permutation. Triglycerides are important components of plant oils, animal fats and animal plasma lipoproteins.
Identifier: GO:0006641
Synonyms: triacylglycerol metabolic process; triacylglycerol metabolism; triglyceride metabolism
Parent terms: is a acylglycerol metabolic process
Child terms with annotated genes: triglyceride mobilization (1); triglyceride biosynthetic process (13); triglyceride catabolic process (18)
